Organism: Homo sapiens
Source: miEAA, miRTarBase mature

microRNAs (16):
hsa-miR-26a-1-3p, hsa-miR-26a-2-3p, hsa-miR-329-3p, hsa-miR-335-5p, hsa-miR-362-3p, hsa-miR-3941, hsa-miR-4311, hsa-miR-466, hsa-miR-4672, hsa-miR-4796-3p, hsa-miR-5003-3p, hsa-miR-520g-3p, hsa-miR-520h, hsa-miR-603, hsa-miR-6731-3p, hsa-miR-8485

microRNA set: SYT17
